Gene list: Diethylstilbestrol
Species: Homo sapiens
Database: Harmonizome dataset CTD Gene-Chemical Interactions
Link: http://ctdbase.org/detail.go?type=chem&acc=D004054
Set type: chemical
Association: gene-chemical associations by manual literature curation
Measurement: association by literature curation

Genes (134):
- CYCS (cytochrome c, somatic)
- ESR2 (estrogen receptor 2)
- CASP12 (caspase 12 (gene/pseudogene))
- HOXA10 (homeobox A10)
- AKT1 (AKT serine/threonine kinase 1)
- AHR (aryl hydrocarbon receptor)
- ABCB1 (ATP binding cassette subfamily B member 1)
- CAMK2A (calcium/calmodulin dependent protein kinase II alpha)
- WNT4 (Wnt family member 4)
- TFF1 (trefoil factor 1)
- TXNL1 (thioredoxin like 1)
- CTSB (cathepsin B)
- ESRRA (estrogen related receptor alpha)
- TSPO (translocator protein)
- SULT1E1 (sulfotransferase family 1E member 1)
- STS (steroid sulfatase)
- LEP (leptin)
- NCOA1 (nuclear receptor coactivator 1)
- BCL2 (BCL2 apoptosis regulator)
- VEGFA (vascular endothelial growth factor A)
- TGFB1 (transforming growth factor beta 1)
- NAT2 (N-acetyltransferase 2)
- REN (renin)
- CAMK2B (calcium/calmodulin dependent protein kinase II beta)
- PDGFRB (platelet derived growth factor receptor beta)
- KMT2C (lysine methyltransferase 2C)
- MAPK8 (mitogen-activated protein kinase 8)
- CHRNB2 (cholinergic receptor nicotinic beta 2 subunit)
- CSN2 (casein beta)
- HSPA1A (heat shock protein family A (Hsp70) member 1A)
- NR2F2 (nuclear receptor subfamily 2 group F member 2)
- CYP11A1 (cytochrome P450 family 11 subfamily A member 1)
- ABCB11 (ATP binding cassette subfamily B member 11)
- UGT1A8 (UDP glucuronosyltransferase family 1 member A8)
- ODF2 (outer dense fiber of sperm tails 2)
- CTTN (cortactin)
- CFTR (CF transmembrane conductance regulator)
- UGT1A3 (UDP glucuronosyltransferase family 1 member A3)
- PRL (prolactin)
- TSC2 (TSC complex subunit 2)
- FSHB (follicle stimulating hormone subunit beta)
- AFP (alpha fetoprotein)
- MLH1 (mutL homolog 1)
- COL1A2 (collagen type I alpha 2 chain)
- MAPK3 (mitogen-activated protein kinase 3)
- PRLH (prolactin releasing hormone)
- CEBPA (CCAAT enhancer binding protein alpha)
- CCL2 (C-C motif chemokine ligand 2)
- UGT2B7 (UDP glucuronosyltransferase family 2 member B7)
- RELA (RELA proto-oncogene, NF-kB subunit)
- TNF (tumor necrosis factor)
- ESRRG (estrogen related receptor gamma)
- CREBBP (CREB binding lysine acetyltransferase)
- PGR (progesterone receptor)
- EP300 (EP300 lysine acetyltransferase)
- JAG1 (jagged canonical Notch ligand 1)
- VIP (vasoactive intestinal peptide)
- MDM2 (MDM2 proto-oncogene)
- KMT2A (lysine methyltransferase 2A)
- PDIA3 (protein disulfide isomerase family A member 3)
- ODC1 (ornithine decarboxylase 1)
- EGF (epidermal growth factor)
- GSTP1 (glutathione S-transferase pi 1)
- IL6 (interleukin 6)
- UGT1A1 (UDP glucuronosyltransferase family 1 member A1)
- MKI67 (marker of proliferation Ki-67)
- CYP19A1 (cytochrome P450 family 19 subfamily A member 1)
- SLC2A1 (solute carrier family 2 member 1)
- LHB (luteinizing hormone subunit beta)
- CHRNA4 (cholinergic receptor nicotinic alpha 4 subunit)
- TSHR (thyroid stimulating hormone receptor)
- SHBG (sex hormone binding globulin)
- PCNA (proliferating cell nuclear antigen)
- PPARG (peroxisome proliferator activated receptor gamma)
- SOX17 (SRY-box transcription factor 17)
- SREBF1 (sterol regulatory element binding transcription factor 1)
- CHRNB4 (cholinergic receptor nicotinic beta 4 subunit)
- NCOA2 (nuclear receptor coactivator 2)
- CYP1A2 (cytochrome P450 family 1 subfamily A member 2)
- EZH2 (enhancer of zeste 2 polycomb repressive complex 2 subunit)
- POU1F1 (POU class 1 homeobox 1)
- FASLG (Fas ligand)
- LPL (lipoprotein lipase)
- ESR1 (estrogen receptor 1)
- AGTR2 (angiotensin II receptor type 2)
- CD86 (CD86 molecule)
- CAMK4 (calcium/calmodulin dependent protein kinase IV)
- FOS (Fos proto-oncogene, AP-1 transcription factor subunit)
- MOB3C (MOB kinase activator 3C)
- IGHM (immunoglobulin heavy constant mu)
- STAR (steroidogenic acute regulatory protein)
- CCND1 (cyclin D1)
- NPPA (natriuretic peptide A)
- FAS (Fas cell surface death receptor)
- CYP3A4 (cytochrome P450 family 3 subfamily A member 4)
- CHRNA3 (cholinergic receptor nicotinic alpha 3 subunit)
- GNRH1 (gonadotropin releasing hormone 1)
- BAX (BCL2 associated X, apoptosis regulator)
- IFIH1 (interferon induced with helicase C domain 1)
- CYP17A1 (cytochrome P450 family 17 subfamily A member 1)
- AR (androgen receptor)
- C3 (complement C3)
- ATP6V1B2 (ATPase H+ transporting V1 subunit B2)
- SLC6A3 (solute carrier family 6 member 3)
- SMAD2 (SMAD family member 2)
- XPC (XPC complex subunit, DNA damage recognition and repair factor)
- MAPK1 (mitogen-activated protein kinase 1)
- EPO (erythropoietin)
- SELENOI (selenoprotein I)
- HOXA1 (homeobox A1)
- KLK3 (kallikrein related peptidase 3)
- IL1A (interleukin 1 alpha)
- HSP90AA1 (heat shock protein 90 alpha family class A member 1)
- PDGFRA (platelet derived growth factor receptor alpha)
- WNT7A (Wnt family member 7A)
- INHA (inhibin subunit alpha)
- LTF (lactotransferrin)
- HSP90B1 (heat shock protein 90 beta family member 1)
- INHBA (inhibin subunit beta A)
- COL1A1 (collagen type I alpha 1 chain)
- NR1I2 (nuclear receptor subfamily 1 group I member 2)
- WNT5A (Wnt family member 5A)
- MYH10 (myosin heavy chain 10)
- TSHB (thyroid stimulating hormone subunit beta)
- NR1I3 (nuclear receptor subfamily 1 group I member 3)
- CCT2 (chaperonin containing TCP1 subunit 2)
- IGFBP6 (insulin like growth factor binding protein 6)
- IGF1R (insulin like growth factor 1 receptor)
- CASP3 (caspase 3)
- TRPC5 (transient receptor potential cation channel subfamily C member 5)
- MSX2 (msh homeobox 2)
- TUBB4A (tubulin beta 4A class IVa)
- GLUL (glutamate-ammonia ligase)
- ESRRB (estrogen related receptor beta)
